Organism: Homo sapiens
Source: Harmonizome dataset PFOCR Pathway Figure Associations 2024
Set type: pathway
Association: protein-pathway associations extracted from figures in published literature
Measurement: association by literature curation

Genes (10):
KEAP1, GHSR, GSK3B, MAF, DIP2A, ANGPTL8, TFEB, FSTL1, MTOR, ANGPTL4

Gene set: PMC10963452__F4
Schematic plots illustrate the signaling mechanism of other organokines in intervertebral disc cells (Pathway Figure Optical Character Recognition, )
Study: PMC10963452
Link: https://pfocr.wikipathways.org/figures/PMC10963452__F4.html
